# dynein light intermediate chain binding

Organism: Danio rerio
Source: ZFIN single-gene phenotypes, by affected structure or process
Aspect: molecular function

Binding to a light intermediate chain of the dynein complex.

Genes whose perturbation gives this phenotype (1):
- mapk8ip3 (mitogen-activated protein kinase 8 interacting protein 3): (decreased process quality) mapk8ip3<nl7/nl7>; nl1Tg ZDB-PUB-130402-5

Identifier: GO:0051959
Parent terms: is a protein binding
